Organism: Homo sapiens
Source: GTRD 20.06 (part 8 of 18)
Method: at least one ChIP-seq meta-cluster of the factor in the promoter, -1000 to +100 bp from the transcription start site

Bound genes, continued:
ESD, RNA5SP206, UBR2, TMEM178A, RN7SL664P, ENSG00000240107, ENSG00000249669, SPDEF, RN7SKP193, ELANE, HNRNPDP2, ALOX12P2, H2BC4, AL157392.3, TPRKB, MIR3660, AGPAT5P1, LOC124900530, AC013509.1, KIF19, AC025766.1, AFTPH, ATG4D, ENSG00000235137, ENSG00000273004,
RNU6-83P, SCAF1, TRIO, AL391097.1, AL160408.5, MFSD1, RPL14P4, DNAJB5P1, ENSG00000218749, ITGBL1, ADRA2B, ENSG00000170919, AC113386.1, ENSG00000237137, OLIG2, CRACR2B, KLHL21, AC011824.1, ENSG00000236764, LRP5, AF111167.1, MFSD12, APOM, MRPL46, CPVL-AS2,
FKTN-AS1, ENSG00000278992, BCL2L11, SIRPA, AC091564.6, GNL3, PCDHB16, FOXQ1, OR2B11, GRIN2C, U2SURP-AS1, AC010336.2, ENSG00000258998, GJA9, ENSG00000232022, LINC00885, ABL1, DTNA, ENSG00000279644, RPS20P31, TRAJ7, SAMM50P1, ADRA1A, GLIPR1L2, RNU6-739P,
PCDHB15, DNAH14, ENSG00000249799, ENSG00000256734, LOC101927575, LRRC52-AS1, AC244100.4, PTPRF, AL354821.1, NCBP2L, DDB2, SIRAL1, TUBBP9, B4GAT1-DT, HCG25, ZKSCAN7, SLC35F5, MIR6508, LINC03082, ENSG00000267452, RNU6-1107P, CA5A, USP13, TRIM21, ENSG00000255054,
AL355816.2, AC092916.1, FSD1, TRAPPC5, MYO1D, SQOR, RNA5SP95, AC025575.1, RNY4P13, KPNA3, ABHD2, ENSG00000270518, SLC51B, MIR760, ENSG00000262728, AL096701.3, MRPL42P3, ENSG00000265690, ENSG00000270209, ENSG00000255725, AP001619.1, LOC124904362, AC016885.1, AC018761.4, XG,
OSGEPL1, ARIH2, ENSG00000232727, BROX, RNA5SP406, NOC3L, MIR203B, RANBP3, AC114939.1, THAP12P8, ENSG00000232342, AL137784.2, FMO1, ELL, LPCAT2, KLF17, CYB5R1, ENSG00000257956, ACTL10, AL353600.1, MIR525, RN7SL261P, NME2, ATF6, STARD6,
ENSG00000265028, ABLIM3, AC092068.2, CLSTN1, MIR205HG, AP001020.2, ENSG00000227271, MZF1, AC009974.1, LOC110467521, SHROOM2, IL34, MILR1, LINC01858, MRPL33, VN1R21P, TENM2, C4BPAP2, AC107375.1, CD82, AL135999.3, BAK1, ENSG00000269514, IFNA4, CHRND,
ENSG00000230604, AC087430.1, TMEM59L, LOC105369911, AC138058.1, ENSG00000231923, ZBTB5, PCBD1, KRT18P20, TMEM207, ENSG00000233778, ENSG00000236417, ENSG00000243766, ENSG00000254287, ENSG00000252868, LINC00589, MEIS2, ENSG00000270729, LOC124904546, ENSG00000276632, DECR2, ENSG00000248696, ARNT, AC012442.1, FOXN3-AS1,
ARLNC1, OR8J1, ENSG00000251301, MIR4538, RWDD3-DT, DDAH1, ENSG00000256972, CRYZL2P, ENSG00000269019, LINC00572, ZNF98, KRABD3, FAM133GP, ENSG00000237861, POLR3D, ENSG00000278986, ENSG00000236550, NANOGNB, RPL13, OIP5-AS1, NIT1, LINC00850, RPEL1, SNORA29, TUBAP13,
LOC105375115, AL355297.2, TMEM253, AL391119.1, EIF2B3, RN7SL30P, KRT34, ENSG00000251439, AKNAD1, ENSG00000273389, EIF4H, KIF25, CTHRC1, COL27A1, GABARAP, AP003174.1, SETBP1, AC016396.1, RAD51, CFLAR, ENSG00000279748, AC021736.1, RAB13, PKMP3, KLHL41,
RNU6-803P, CLPX, SIVA1, RSPO1, ENSG00000206854, MIR4794, TMEFF2, ENSG00000250622, LINC01671, ENSG00000233730, CD79B, CYFIP1, ENSG00000259060, SOSTDC1, IGLV1-51, HOXD3, VPS51P5, SPACA5, RPL13P6, ENSG00000241690, ENSG00000262995, RN7SL269P, CHIT1, ENSG00000257896, RPS23P5,
MIEF2, GNL1, AC084882.1, IFT38, LINC01926, ENSG00000266824, ZNF532, SYNJ2BP, YTHDC1, ENSG00000248873, SRP14P2, ENSG00000234315, AL031056.2, RNA5SP506, GLIDR, TECPR1, MIR6796, RTN4R, ENSG00000255900, LOC102724434, ENSG00000248928, DDI2, LINC01133, GRHL2, AC091564.3,
AC091965.4, GTF2H5, UQCRC1, LINC01392, BBIP1P1, AC018607.1, AC104066.3, RN7SL802P, LCN9, ENSG00000234476, ENSG00000224129, IL23A, LSM3, FZD10-AS1, RNU2-19P, AC107952.2, NRP2, CNN3, RPS29P33, MGAT4A, RPSAP62, PDZRN3, PRDX6-AS1, LINC02391, LOC100422513,
ENSG00000258707, ATP6V1FP1, CBFA2T3, TMSB10, ENSG00000214433, AC125421.2, CA2, ENSG00000259556, LINC00906, SCNN1A, ADAM20, GHRL, MIR5186, COL6A3, ADARB2, ANKRD45, QRSL1P2, LINC00173, CCND2-AS1, LOC124900371, LTO1P1, ANKRD39, EGFLAM-AS4, LYPLA1, CCR7,
HMGN2P26, RPL21P13, CLK1, AC099508.1, UQCRB-AS1, DYNLL2-DT, ARMCX1, AC073530.1, LOC101928894, OR7E156P, AC011840.4, EEF1G, NOP56, OR2G2, MTCO1P18, IVD, ST14, ETFB, ENSG00000186508, EDRF1, ENSG00000273018, ENSG00000255780, MIR6816, ENSG00000248503, AL161669.1,
ARHGAP35, MIR4300HG, KCTD3, PEBP4-AS1, CNNM4, SMKR1, RNU6-999P, RNGTTP1, MIR6859-1, AC055811.3, ENSG00000258571, ENSG00000243440, ZNF528, TNPO2, RNA5SP324, FOLR3, GABARAPL2, RNU6-726P, PRKCSH, ICAM1, AC007308.1, SDE2, MIR1299, PRKCQ-AS1, ZNF345,
ENSG00000279233, RETREG1-AS1, DDIT4, PRDM12, ENSG00000279846, ENSG00000229083, AL157888.1, KIF16B, ENSG00000249927, C20orf144, COG3, GTF2IP12, CETP, LCOR, ZNF106, NECAP2, FAM88B, LINC00484, STIP1, ENSG00000250293, FAM169BP, ZNF362, CNOT7, RAP1B, AC116021.1,
PTPRR, CEACAMP1, ENSG00000271272, RN7SKP52, PI4KB, MIR4422, ENSG00000275592, LOC643381, AL354919.2, LINC01800, RNF38, LINC01143, ENSG00000268400, HOXC4, PTPRS, DEFB132, FGF12-AS3, ZNHIT1, SCAT8, MTCYBP28, ENSG00000259722, LOC105372244, GASK1B-AS1, GDF10, ENSG00000248515,
FKBPL, AL360014.1, CCL24, RN7SL394P, ENSG00000257539, DLG4, ENSG00000228823, HARBI1, ENSG00000270393, PCTP, RPL21P94, MTATP8P1, ENSG00000254552, GDPD5, ENSG00000225205, AC001226.1, ENSG00000223774, MIR1278, ENSG00000258648, LOC388282, PTPRK, IGLCOR22-2, ENSG00000253760, RNU6-1212P, HNRNPLL,
SEC14L4, RNU5A-2P, HLA-G, GTSF1, AL732314.4, PRRX1, MAP1LC3B, CHCT1, RNU6-826P, LOC128071543, TMEM234, MIR591, ENSG00000227183, ENSG00000233511, CXorf49C, XXYLT1, ANO9, DNAJB6P5, AL592402.1, AC079174.1, DUSP26, CLBA1, PIGBOS1, SPRED1, NPHP1,
ENSG00000223782, ENSG00000253507, ENSG00000254268, LLGL1, ENSG00000232437, AL389889.1, KRT18P59, NANP, NME6, ZNF391, ENSG00000213016, PRSS2, CHRNA2, SIN3A, H2BC1, FOXD3, AC025048.1, RAB11A, ENSG00000232412, TNFSF12-TNFSF13, ENSG00000232920, SLC22A7, MYBBP1A, LOC101928748, SMG7,
ENSG00000281182, ARL6, C1QTNF1, AL590714.1, AC009108.2, ENSG00000184012, PI4KAP1, LHX1-DT, PPP1R14A, ENSG00000229652, ENSG00000283224, LIX1L, ENSG00000231196, CIR1P3, MIR489, WIPF2, RNU2-24P, BLACE, GPRC5B, YIPF3, HMGN2, ENSG00000227379, NUFIP2, LZTS1, AC068987.2,
RPL19P2, BEX3, LCK, AL080276.2, DEDD, MIR8082, ENSG00000234680, ENSG00000267678, RNA5SP492, AL356414.1, E2F2, ZFP41, LOC101928850, AC013248.1, GPT2, PFDN1, TMT1A, RNU6-429P, CEP57L1, ENSG00000251614, ENSG00000237121, ENSG00000255535, SRP19, COX10-DT, ENSG00000261220,
ENSG00000229612, ERCC6L2-AS1, AC132803.1, ENSG00000279320, LINC02572, AL357514.1, ENSG00000232594, ZNF7, SCIRT, ERICH1, ENSG00000280393, ENSG00000270957, ENSG00000249423, ENSG00000230267, HBE1, ZNF639, RNU6-402P, RN7SL472P, CR382287.2, TRAV12-2, ZNF583, ENSG00000229435, TRMT1, SLC1A3, CNOT2,
LOC124900409, SHC2, AL591503.1, ENSG00000224479, GIHCG, TLCD1, MIR3117, JUN, ENSG00000228143, AL359091.3, METTL5P4, BLK, AC008438.2, MIR6718, LRBA-AS1, PITX1-AS1, MIR556, RNU6-1291P, ENSG00000236176, ENSG00000272694, ENSG00000243680, ZSCAN5DP, LINC01551, ARFGAP3, ENSG00000266960,
FBXO34, PABPC1, CNBP, MRPL21, FZD3, RAB11AP1, LINC01511, USP21, ENSG00000260889, AC008759.3, AC006547.2, ADGRG1, KLRC1, PIAS4, ZNF182, ZNF37A, GBP1, ENSG00000258963, SNORA33, LOC105375903, LETM2, TASOR2, LOC124901020, AC068898.2, PLD1,
HBP1, AC010463.2, BCL10, LINC01945, FGF14-IT1, NCDN, RBM4B, GRAMD1B, ENSG00000279525, DNAAF4, ENSG00000224857, BCCIP, CPT1A, ENSG00000244361, RNU6-841P, CALCR, ENSG00000222439, RNU6-450P, ENSG00000253688, SDHD, ENSG00000274717, THBS4, ENSG00000239203, ACOT13, ENSG00000227425,
RNA5SP400, IFT27, PKNOX2-AS1, ENSG00000227803, WFS1, AC022973.4, PGAP2, ELAC1, ZNF724, ENSG00000258814, OR9I3P, FAT2, DCXR-DT, AL355490.2, SPATA41, BCHE, ENSG00000201428, AC020913.1, BCYRN1, ENSG00000282381, ENSG00000183514, ENSG00000213786, ACTG1P23, SUSD3, ENSG00000227515,
RABIF, AP001922.2, ENSG00000230365, LOC100130548, HIRA, MS4A14, AC012456.2, PTGER2, CPTP, MYF5, GLIS3-AS1, ENSG00000277670, ENSG00000260068, ENSG00000225098, EID2B, FZD6, AC005912.2, ENSG00000254554, DRC8, IGHV3-42, CLOCK, AC243571.2, AC005304.2, LINC01989, MIR4773-2,
OR56A3, MIR5191, NOL4L-AS1, ABCC3, HCFC1R1, GNRHR2, RNU6-1250P, AC211433.2, EMB, VIM-AS1, STOX1, TRPC6, MICOS13, ENSG00000280338, IQGAP2-AS1, ATP5MF-PTCD1, ENSG00000221514, RUVBL1, SNX17, ENSG00000215838, RPL19P11, MIR3910-2, AL035696.1, ZC3H11B, AC006026.3,
TMEM132A, UBALD1, TRBV26OR9-2, AC106874.1, NAA16, SNORD21, AL451047.1, ENSG00000213608, UQCC5, VMO1, MRPL20, LOC100422334, AL355076.2, ENSG00000282100, PPP1R3B-AS1, LOC124900327, CLIP4, JKAMP, AL049597.2, AL008723.2, MYO15B, IGHV3-75, MPHOSPH9, ENSG00000234685, ENSG00000271369,
RPL12P3, IQCN, COPB2, ENSG00000226670, OAZ3, MTM1, ENSG00000267120, OPN3, AC137834.2, ENSG00000275307, ENSG00000214549, ENSG00000230710, AP003680.1, AC009509.2, OR2A2, RANBP17, DNAJB6P6, ZNF670, ENSG00000245526, ENSG00000240156, SPAG17, PRICKLE2-AS1, ENSG00000235495, RNA5SP179, KBTBD11-AS1,
ENSG00000244193, TCF25, ISCU, CRCT1, ENSG00000269966, ENSG00000180189, ATP7A, TRIM5, BBS7-DT, ENSG00000230621, MINPP1, C9orf78, C16orf46, ENSG00000280431, LOC102724551, ZNF789, RPS27AP4, POU5F1P3, RPL13P, AF129075.1, AL356124.2, RPS14P7, TMEM161B, CDKN2AIP, MAGOHB,
POLR1H, NF2, MIR3130-1, ENSG00000233531, LASP1, NEIL1, SDK1-AS1, ZDHHC19, POLA1, ENSG00000214145, UGT2B10, NKD1, ENSG00000235701, ESRRG, CLIC4, SCPEP1, AL160006.1, ENSG00000280904, ENSG00000253477, DNMT3B, RUNX1T1, LOC105274304, OLFM4, ABHD3, ENSG00000279387,
IFNA21, ENSG00000240708, STK26, CCR3, AC068397.1, MIR2116, AC083801.2, OR10J2P, ENSG00000272967, AL592164.1, ENSG00000280229, GPR108, ANKRD13A, ENSG00000236008, EFEMP2, GK5, PTPN5, CCDC112, EGR1, LOC100419851, CHIC2, TBC1D9B, SRD5A3, ITPK1-AS1, ENSG00000238013,
AP002815.1, ENSG00000279649, LINC01704, KRT18P31, PRAMEF1, SF3B6, AL450306.1, DNAAF9, FTL, SNHG25, NADK2, NDUFB4P10, GPR85, ENSG00000223620, AC084116.1, OR4D1, HSCB, LINC01482, LINC02372, ENSG00000273796, ENSG00000276116, AC104135.1, VAMP2, RTCA, ENSG00000280092,
STK33, UVSSA, SCHIP1, ENSG00000253258, TOP6BL, ENSG00000275945, ENSG00000250979, ENSG00000260803, TBC1D1, AC106053.1, STMN3, ACNATP, NANOGP3, ENSG00000231018, AC121154.1, CA3, UGT2A3, RNU4-15P, AC006238.1, CCZ1P1, MLLT1, NT5C3A, ENSG00000277142, AL161669.3, UBE2A,
WASHC5-AS1, POC1A, ENSG00000224061, ENSG00000270670, AL078605.1, MIR3689F, LOC107986749, AC011511.3, ENSG00000270488, ENSG00000234529, UTS2R, LOC124900410, TRBV21-1, RNU2-29P, LOC124900187, SLC16A3, CTDSPL2, BTN2A3P, ENSG00000281548, CDK14, DMBX1, RNU6-1028P, KCNA6-AS1, AC008269.1, ENSG00000283511,
MIR374C, ZNF234, TOMM40L, ENSG00000214289, PRIM2, ENSG00000255539, RPS2P46, DGKE, DELEC1, NPEPPS, RNU6-1209P, AL160035.1, LINC01708, CHGA, UBE2Q2P6, LINC02860, ENSG00000268473, TRBV25OR9-2, LINC02891, NDUFS6, GPR135, MTCYBP9, AC125494.3, ENSG00000255606, ENSG00000260018,
SIX3-AS1, LINC02218, RNA5SP495, ENSG00000231561, ENSG00000229519, AKAP6, SCARNA21, LOC100420320, AL356489.1, RPL36AP52, POC1B-GALNT4, IGHVIII-38-1, ENSG00000278911, AC006581.1, TRIM60P1Y, BMS1P22, GAPLINC, SLC9A1, H4C12, HILPDA, LYZL6, LEPR, AC074237.1, TSPAN13, KLHL40,
RCOR2, POLR2J, LOC100422398, DNAH6, TMEM41A, ENSG00000248202, RN7SL484P, DPH3, ENSG00000226410, CAMKK1, ENSG00000234356, IQCE, ZKSCAN2-DT, RBBP9, NOL12, ENSG00000279125, LINC00929, DARS1-AS1, CHST11, hsa-mir-423, TMCO5A, FAM237B, NALCN, AC092868.2, MPPED1,
PAFAH2, OR5M11, CYP1A1, AL022313.2, ENSG00000213438, SAMD11, IL36G, ABCE1P1, ENSG00000257643, RN7SL62P, CCT8P1, H3P31, ENSG00000278130, ENSG00000279181, PPP1R18, AL162390.1, LINC02280, AC026785.2, SNORD114-29, FBXW9, HNF4A, MIR548T, RNU6-541P, RPL10AP3, HSD17B10,
STIM1, AL031599.1, ENSG00000254418, LOC124902045, RN7SL498P, RUSC1, C21orf58, ARB2A, ENSG00000229782, RNA5SP111, SLC25A17, IGDCC3, Z98747.1, ALOX5, MIR4425, SHISA5, XRCC6P3, AC015813.4, HEPHL1, EFEMP1, ENSG00000227370, AL358335.2, TTC23-AS1, PGAP4, AP001271.1,
SRA1, DHDH, CNOT3, MBIP, FREM1, ENSG00000231625, SAMM50, GALNT18-AS1, LOC124902105, DDX3X, IFNK, NR3C2, RPL21P66, MIR3115, SLC9A5, ENSG00000255001, GASK1A, ENSG00000224685, ADAMTS13, C11orf24, ENSG00000224667, ENSG00000249289, PLAC8, MARK2, TRMT2B,
BCL2L1-AS1, PIKFYVE, KRT18P57, OR2Z1, LEFTY1, RN7SKP168, ENSG00000180581, ANKRD19P, MAGEC2, CATSPERD, ENTREP1, SUMO2P19, PRSS33, ENSG00000282111, MIR548B, AC078814.1, TALDO1, LINC00477, ENSG00000220660, ENSG00000225447, ENSG00000235120, PTCD3, AC126177.8, ENSG00000248491, LOC112268176,
PLK4, ACTBP12, BICD1P1, KLHL33, LINC01470, ENSG00000231827, LINC01780, PLXNA3, DCAF17, RNU6-689P, SNORA63, LDLR, LOC124900263, RUNDC3B, ZNF253, MIR4530, SLC4A1AP, ZSWIM7, TMEM131L, RPP40, AC245427.1, MIR5687, AC078909.2, ENSG00000250482, RNU6-1055P,
RN7SL577P, DMGDH, NUP210L, NANOG, RBL1, BTN3A2, GTF2H2C, NEURL2, GDF5, DEFA4, ENSG00000244300, RNU6-104P, CDCA7, ENSG00000249490, TTC9C, ADAMTS7P4, DCTPP1, GAS6-DT, AC005104.1, ZNF876P, ENSG00000272006, MTND4P28, ENSG00000256280, TFB2M, RNU4-71P,
ENSG00000237234, TEX14BP, ENSG00000283010, TAF3, ZFAND3, PPP2R5E, ENSG00000255965, NPM1, ENSG00000213409, LYAR, FAM180A, PELP1, ENSG00000254935, ZNF18, MMP19, ENSG00000250332, AL021026.1, IKBKB, TRAP1, RPL10P7, SLITRK5, ENSG00000115239, ENSG00000226970, AL035420.3, GPR32,
LOC105370103, AL662844.3, PICALM, STOX2, DRAP1, RNF19A, MAP3K7, LINC02282, MIR6730, GIT2, NDN, ENSG00000248645, TBC1D31, CPLANE1, AC012065.4, AL354794.1, AC018904.2, RNU6-1154P, HMGB1P36, ENSG00000280016, MIR4673, ENSG00000250906, PITRM1-AS1, CRTC3, ENSG00000272104,
DNAL4, SGCG, OASL2P, MEF2C, AMER3, ENSG00000250387, VTA1, AC130371.1, NOLC1, RBM42, AP000894.4, ICE1, NUDCD3, EXOC6B, AL136964.1, AL133368.2, AC005520.3, ENSG00000249189, APELA, SPRYD7, OSGIN1, OR7E159P, RPLP0P2, ENSG00000268643, ENSG00000257920,
LETM1, JADE3, ENSG00000277572, NDUFB11, ENSG00000248867, SOD1, RPL9P32, SLC9A6, CFAP53, MTCO1P24, HOOK1, PRKAG1, LINC02404, AC005523.2, AP3S1, DRC1, ZFAND4, CMPK1P2, PHPT1, LOC102724159, RND3, ENSG00000230450, IL27, LYZL2, CACNB4,
RN7SL426P, SLC35C1, PLP1, OR6C65, MIR181B1, LOC124903418, RNA5SP500, PBRM1, ASB14, SPATA7, AC016588.1, GOLGA6L6, ENSG00000271136, GRPEL2, AC064799.2, S100A3, PPP1CC, AL157392.5, RNA5SP452, NR4A1AS, CCDC198, FLII, ENSG00000259621, NAV2-AS4, AC004461.2,
LOC124902694, AL590644.1, ENSG00000258527, LCN10, AL162426.1, ZYG11B, LOC124905012, BLVRA, ENSG00000254080, ARFGAP2, NGRN, DNM1P47, ZNF692, BCL2L14, HAT1, SETMAR, RBAK, LPP-AS2, ENSG00000214439, SOX6, ENSG00000280537, ARHGEF38, ENSG00000280096, RNF32-AS1, RCBTB2,
LINC02610, AC007563.2, ENSG00000197670, ZNHIT2, RGS21, ENSG00000203648, ENSG00000255727, UCHL5, ENSG00000253364, VTN, NLRP1, PIERCE1, AC009032.1, ZNF280C, ENSG00000272660, C1QA, LINC03199, LOC124903956, ENSG00000230695, ENSG00000259569, MIR548D1, AC009704.2, ENSG00000275406, ENSG00000213328, HRG,
FMO3, ENSG00000283270, RALA, LINC00397, LOC124904863, COL9A2, KCTD5, TPP2, ENSG00000254732, RETREG2, SIK3, SNTA1, WNK1, CD72, AC064874.1, AP005436.3, ITGB1BP1, GPR176-DT, TRBV4-2, INTS8, ENSG00000253374, AC096649.1, MIR6832, MPZL1, SLC25A6,
RPL5P25, TMEM169, LOC285804, DEFB1, SLC12A9, COL4A1, AC084262.1, AC004014.1, GOLGA2, SNAP23, LOC100421808, LINC01505, ENSG00000234844, ENSG00000262316, TM4SF5, GLS, HMGB1P50, ENSG00000256637, GBP3, ENSG00000275613, RNF216P1, PPIAP76, TMX2, AL592430.2, BRD9P1,
ENSG00000230154, PTPN21, RN7SL415P, ADGRF5, LYPLA2, LINC00479, SPATA31A6, ENSG00000226465, ARHGEF3-AS1, ENSG00000243993, WAC, ENSG00000213174, TGFBRAP1, ENSG00000253882, LEMD3, CHCHD4P1, ENSG00000266473, LOC101927253, TZMP1, AL137076.1, TMEM109, LINC01465, ENSG00000256371, ENSG00000231167, OLFML3,
ENSG00000219928, TPST2P1, LAMB3, FBXO36, AL359555.1, PMVK, ADAMTS7, FAM47E-STBD1, PPBPP2, ENSG00000270665, FAHD1, SNRPF-DT, RNA5SP137, AL512506.1, AC099687.1, FCER2, AL731571.1, AL133297.1, ENSG00000206976, MIR4703, MIR596, AC026191.1, AC136698.1, ENSG00000283679, RN7SKP142,
VEGFA, LINC00345, PLEKHH2, RBMX2, RNA5SP442, GABARAPL1, VPS37B, ENSG00000222448, AC005618.1, IGHA1, TRAJ9, L34079.3, ENSG00000278754, CAPSL, ENSG00000213539, ENSG00000272459, PPP1R8P1, ATP1B1, EEF1A1P14, AC025437.2, TUBG2, LINC01614, LINC03084, AC002094.4, AL137246.1,
RPS10P1, RPL41P2, LOC100418888, ENSG00000238137, MIR520B, AJ003147.2, RNU6-922P, ENSG00000255018, DEGS2, ENSG00000251348, ENSG00000262492, UBE2V2, RNU6-1031P, AC068831.6, AC087239.1, CBX3, MDGA1, TMEM256, ACTN1, CCDC117, RABL3, AC009495.3, AL033504.1, TTC23L-AS1, LRR1,
TRAJ38, ENSG00000252852, LINC02097, RN7SL246P, ENSG00000256951, ENSG00000236180, ENSG00000259003, ENSG00000232554, TEX26-AS2, PIMREG, MTUS2, ENSG00000229609, UROD, BCO2, RPL34P24, TRBJ1-4, ENSG00000279707, NHSL2, SNORA75, ENSG00000264350, ENSG00000196096, ENSG00000244510, ANKRD13C, SRPRA, LINC01290,
HARS1, MIR4646, ENSG00000170688, AP000897.1, MIR376B, SH3KBP1, AC134312.1, HSPA7, ENSG00000231162, IFNL4, GTSCR1, KLF13, RPAP1, OSBPL7, LINC01044, ENSG00000267733, PHF7, ENSG00000243494, ZNF710-AS1, ARHGEF10, MAGI1-IT1, HSPA4L, AC016687.2, ENSG00000235861, CAMTA1,
ENSG00000218018, TBX18, ENSG00000257820, CDC37, CCNA2, FGF9, DGAT2L6, AL158206.1, ENSG00000265293, AC105384.1, SPTSSA, RNU6-709P, NMB, H2AC6, C11orf71, TRPC4AP, ANKRD20A5P, RNU6-1301P, ENSG00000233588, FOXD1, IZUMO1, BST2, FGF22, ENSG00000248682, AL355102.3,
ENSG00000248117, ENSG00000267507, TRG-AS1, RPA1, CCDC186, HTR7, RN7SL519P, RNU6-1159P, AP001880.2, EMCN, CSAG4, ENSG00000256943, ENSG00000279061, ENSG00000223962, ENSG00000258392, ENSG00000279349, PAQR9, ENSG00000248121, FBXO46, TGIF2-RAB5IF, KRT6A, RBM39, CHST8, RANBP3L, MIR4798,
AC093158.1, LOC105379230, MIR4674, RNA5SP387, RASD2, LINC03008, ESRP1, LOC105373175, OLMALINC, OR5J1P, ENSG00000274051, SHC4, AC099398.1, ZNF232-AS1, PRH1, COL22A1, ENSG00000254262, CRYZ, SAMTOR, TAAR2, SDHAF1, SLC12A2-DT, ATP11B, PM20D2, RASL11B,
ENSG00000249740, LBR, AC020978.6, EIF4G3, FBXL15, TOP1, C19orf12, ELAPOR1, CHD7, C11orf68, ENSG00000229462, CCDC127, LINC01103, AKT1, TANGO2, ENSG00000250563, ALX1, MMRN1, RPS9P3, ENSG00000268564, HORMAD2-AS1, MIR3692, MTFMT, HSD3B2, ENSG00000203761,
AASDHPPT, SMG1, SRM, ENSG00000241907, ENSG00000253124, ENSG00000269763, IDH1, LOC442497, CSGALNACT1, ENSG00000177770, PFDN4P3, ENSG00000123009, ENSG00000280157, ARL3, ARHGAP28, ASB10, NPW, RNU6-228P, ENSG00000269806, IGLVVII-41-1, TNRC6C, PRKCE, ENSG00000241073, ENSG00000253963, IL11RA,
CTAGE1, COLQ, AC027682.6, TOR3A, SH2D5, RNU6-647P, RPL10, TMEM177, ENSG00000239828, GCNT2, TRBV6-1, ENSG00000230005, ENSG00000270576, REELD1, MYL12B, ITGB3, AP001486.2, ENSG00000280304, ENSG00000236420, LOC101929408, DIO2, DSG1-AS1, PRRC2B, ENSG00000227016, AGTRAP,
IFI16, RNA5SP44, NUTF2, ENSG00000258711, SPRR2G, ENSG00000232081, UFD1-AS1, LINC00347, ENSG00000270632, ENSG00000255283, CXXC1, MAN2B2, CLEC4OP, RNU6-190P, ENSG00000244753, RNU7-59P, RPL31P17, RNU6-1214P, ATG4B, MIR4433A, USP1, AL731555.1, RN7SL692P, ENSG00000260584, LINC00639,
MIR647, CFAP184, IGHV4-55, ZNF84, EGFLAM-AS1, LACTB2-AS1, DPEP2NB, PTTG1IP, ZNF443, MIR219A1, ST8SIA2, ENSG00000272897, ENSG00000250403, CHRNB1, MIR570, DNM3, ENSG00000249129, LOC107985028, RPS8P8, RNA5SP134, XXYLT1-AS1, ZNF526, C6, TMEM51-AS1, ENSG00000225421,
KRTAP4-5, APOBEC3A, ACSBG1, CXCR5, ENSG00000225745, GATAD2A, STAC3, ENSG00000230385, MRPS34, PCSK1N, FAM234A, LRRC69, BET1L, PPIAL4D, OR10C1, ENSG00000200570, C11orf91, CWC27, ENSG00000249599, NCOA4, ENSG00000280734, AL031587.2, MPDZ, AC008574.1, MIR5089,
YDJC, CERS5, ENSG00000251675, NGB, ENSG00000243781, C19orf81, SNORA31B, RSBN1L, CLDN7, MYPOP, MIR934, AL365295.1, ACBD3, GDPD2, OR6N2, LINC01152, PCDH11X, CD74, AL365181.4, MIR1180, AC105914.2, ENSG00000274637, SKP1P4, LOC100419644, RPLP0P10,
ENSG00000255003, ZC3H12C, ZNF626, SEC24B, ENSG00000219190, HEMGN, ENSG00000256632, LOC105374041, ENSG00000224664, OXA1L-DT, ENSG00000236504, LRRTM4-AS1, PDCD2P1, NR2C2, ARHGAP33, ENSG00000254333, DDX24, SLC8A1, AP001439.1, ALAD, PBDC1, CPLX2, DIRAS1, PSMC1P6, REG1B,
C11orf42, ENSG00000278593, SNORD118, CLXN, PTPRA, RAD17P1, GPR42, KCTD12, AC004801.3, CIB4, MIR891A, ZNF75A, OR7E85BP, ENSG00000279885, FBXO2, BRF2, MIR8063, DERL2, TRIP13, KATNBL1, LINC02519, ENSG00000214889, HSPA2, AC003102.1, ZNF587,
ENSG00000228242, TRBV12-3, ENSG00000237553, RHOA, ZNF347, TMEM40, RPL23AP82, FAM220A, LOC100420707, SNORA74, RASAL2-AS1, MIR3936HG, FOXO1B, LINC00837, RN7SL424P, SHMT1, ULK2, AC011389.2, EVI2A, ENSG00000243659, ENSG00000274775, ENSG00000242358, ZNF316, AC139718.1, ENSG00000279423,
HDHD2, LINC00237, AC008067.1, LOC124906685, ISM2, ENSG00000265303, C19orf25, ENSG00000276958, RNA5SP288, DSTNP3, ARSA, OR52V1P, CCDC150, RYR3-DT, RSU1, LRRC8C, AL136982.3, RPS20P28, RN7SL582P, TNFAIP6, AC008569.1, PTGFRN, SNTB1-AS2, ENSG00000237347, RNU6-1257P,
ENTPD7, AL358933.1, DNAI1, SIL1, AC015849.3, ENSG00000242411, ENSG00000231978, ENSG00000200312, MTCL2, LINC00536, LOC107985535, MTND6P22, MAP3K6, AC106900.1, NR1I2, ENSG00000279257, ENSG00000250195, LOC107985876, PYCARD-AS1, ENSG00000226933, ENSG00000276055, GUCY1A2, Z95114.1, ENSG00000226701, DEMA1,
AC108134.2, AC025423.4, RNA5SP149, ENSG00000256851, ZNF593OS, DNAJC10, LEFTY3P, ENSG00000278499, LINC01932, ENSG00000272002, B4GAT1, KRT8P11, AC025465.1, STK32C, AC106732.1, PSMD3, NNT, AL356756.1, AL139246.5, MACROH2A2, POFUT1, RNU6-237P, MXI1, MIR4634, ENSG00000269354,
ENSG00000268892, BCAR3, C6orf62, ENSG00000256927, LINC01843, LOC101926948, BAHD1, ENSG00000197099, ENSG00000258445, LINC00615, LINC02271, CYLD, OR6C66P, ENSG00000271063, AC093726.2, ENSG00000258012, ENSG00000223672, BCR, ZNF155, LY6H, COL6A5, SUSD1, ENSG00000250587, LINC02331, KHNYN,
RN7SKP122, AC015468.3, RNA5SP299, MIR517A, RNU6-651P, AP4E1, ENSG00000279785, TCEAL2, ENSG00000273066, RN7SKP234, FCRL6, LINC02662, RPL29, ENSG00000250762, AHNAK2, ZMYND19, CLTCL1, ENSG00000276680, STK24, MRPS6, LOC124900222, ENSG00000201592, RN7SL72P, ADK, PCGF3-AS1,
LOC105369167, CSF1, SLC6A14P1, MMS19, LOC101928708, PARP16, DUSP8, OCIAD1, C2CD4D, AL050403.2, LOC102724877, SESN3, LINC02042, POLR2G, TGIF1, ZNF8-ERVK3-1, OR2Q1P, FAM9A, LSP1, RN7SL174P, AL049869.2, UGT2B15, RNA5SP402, ANKRD23, SEC24A,
ERBIN, AC010761.3, HMGN1P6, NALCN-AS1, ENSG00000271991, ENSG00000275630, CRISP3, ENSG00000279963, ARHGDIG, ENSG00000250727, IRF2BP2, LINC02231, PERM1, STX18, ENSG00000279222, LOC124900557, GRIK2, MKLN1-AS, SNORA74A, MTND2P30, RNA5SP453, KLHDC8B, LINC01492, TATDN3, SNORA21,
TMEM151B, AL162741.1, AC007375.3, ENSG00000233528, CD83, AC068389.2, EXOC1, FBP2P1, SMIM10L1, ENSG00000258212, AP005273.1, AC090680.1, HNRNPF, AC145141.2, ENSG00000213440, AC093159.1, ENSG00000257323, MIR4782, FRMD3, LOC100421343, AC002310.4, TGM7, PRADC1, C1D, AL158152.2,
LINC01641, D2HGDH, ENSG00000232446, AL133240.1, ZNF135, RPL37P20, ERI2, PAF1, RNU4ATAC15P, NIP7, HDAC1, ME2, ENSG00000174678, DUSP23, ENSG00000275656, AC015853.1, GNG4, MTCYBP7, MAPK6-DT, LOC100129144, ENSG00000255497, EFHB, LINC01877, RNU6-660P, ELL2P3,
RPS6KC1, NEK4, ENSG00000237552, ENSG00000228218, AC008147.2, ELOB, RNU6-147P, ENSG00000259269, ENSG00000280086, EGOT, KRT7-AS, IDH3A, SLC25A4, KIF23-AS1, CLUHP10, KRT27, AC008948.1, KLHL14, CDKN2A, ZBTB7C-AS2, MIR5087, ENSG00000222210, TMEM229A, ST18-AS3, AL138921.2,
ENSG00000235050, MTND3P1, ENSG00000279077, SEMA6D-AS2, AC097478.3, LOC105376429, UAP1, ASCC3, AC017053.1, ENSG00000225027, AC019131.2, TRIM31-AS1, BTBD6, LOC124903372, MRRFP1, HEBP2P1, KMT2D, AC021180.1, AC022182.1, ZNF142, NOTUM, EEF1A1P46, SDC1, SARDH, RASIP1,
ENSG00000231550, RILPL2, TMEM178B, LOC100420066, AC023302.1, AC023394.1, COPS5, ACER1, FRMPD2, TAS2R9, ENSG00000258728, LOC121725015, DNASE1L1, ZIM2, ENSG00000273249, LOC100422020, AC034102.3, ENSG00000226314, PPM1M, RNU6-1099P, ENSG00000229367, POLDIP3, FAM21EP, ENSG00000277040, FER1L4,
ABHD14B, AP001476.2, SLC25A41, DDX28, ATXN2-AS, LINC02219, AC244131.2, A4GALT, ENSG00000249577, ENSG00000229351, ENSG00000270748, AL357315.1, LRP5L, NPM2, ENSG00000254728, ZMIZ2, VIM, FBN3, ERICH5, ENSG00000264187, TUBA3D, SAXO6, ENSG00000243675, ENSG00000273750, ENSG00000250048,
AC025810.1, AC131210.1, ENSG00000258971, FAM217B, ENSG00000279504, CBLB, ENSG00000256817, FAM86FP, ENSG00000230425, ENSG00000226396, ENSG00000279641, LOC401913, RPL17P41, H3C5P, ENSG00000223628, MTND5P42, LNCSRLR, ENSG00000063587, RETSAT, AC063977.6, SNORD114-27, ZBTB11, ENSG00000229015, MESTIT1, PMS2P7,
ENSG00000256948, SAA2-SAA4, VMA21, AC010486.3, AL139118.1, RPS2P42, ZNF800, IGHV3-22, LOC100421622, XPO7, AL365356.3, AL121809.2, MIR1827, PPP3R2, MIR517C, RNU6-842P, ENSG00000233247, MIR328, CBFB, BX322234.2, SIN3B, ENSG00000258620, ZC3H10, RNU6-391P, CPXCR1,
LYRM4, LRRC37A16P, MAD1L1, SH3TC2, DEFB112, AC063962.1, PRPH2, MIR3659, AC019254.2, AC091212.1, RAF1, ENSG00000260537, LSM11, ENSG00000241947, AC104532.2, LINC02624, CDC37L1-DT, ZNF677, ENSG00000250905, MCOLN3, ENSG00000229988, AP000692.2, ENSG00000265262, ENSG00000270249, MTND2P5,
RN7SL19P, ARMC3, AC124784.1, MKNK2P1, KCNN1, NOTCH2P1, SCD5, AIRN, AC007463.1, ENSG00000215873, LOC124905170, B4GALT4-AS1, RPL32P29, RNU4ATAC5P, IFI27L2, ENSG00000215165, AL731684.1, MIR3678, ARHGEF40, RN7SL233P, ENSG00000275811, MLEC, LINC02044, LOC101926964, TMEM61,
LOC729654, CPA5, SLC37A2, RBM6, SEPTIN6, ENSG00000225803, IGHD3-22, ARHGAP22, DRC2, EEF1E1, MYDGF, LINC02673, LINC00592, MESP1, ENSG00000279166, CCDC85B, AL354893.2, AC142086.1, AC233280.1, LINC01426, ENSG00000254131, RNU6-742P, IFT80, ENSG00000263585, TMEM198B,
SNORD116-29, ENSG00000236527, TTTY12, MIER2, RPL10P13, MIR1207, FYRD1, AC133919.1, ENSG00000214465, LCN1, RPL21P135, ENSG00000223538, LOC100128610, AC010632.2, ZNF747, AL137244.1, MIR1323, AC034195.1, MTND6P21, LINC01947, CEP192, ENSG00000232606, FLVCR1-DT, CMTM5, RPS3P3,
RPS2P37, ENSG00000258957, LOC100420765, ENSG00000279872, LOC100421364, DMRTA1, LINC02024, LINC02823, ENSG00000273015, DSTYK, IL33, DTD2, MIPEP, RN7SKP276, OR4C7P, ENSG00000213212, RAB40C, AL162632.3, PWAR5, RNU4-40P, LINC02475, AL031584.3, ENSG00000275103, ENSG00000272762, PSMD13,
INSIG2, LRIF1, RNA5SP167, RPSAP23, GAPDHP55, ENSG00000264575, TCEANC, RPS15AP21, AC006566.1, ENSG00000249590, AL132655.1, RNU6-1102P, AC013356.3, TSPYL1, LOC105371757, RXFP1, ENSG00000249742, RTKN, OR13C4, CREB3L2, LRRC8A, ENSG00000249069, ZNF286B, ENSG00000218586, RN7SL97P,
Z83839.2, LINC01830, MIR6133, LOC124904498, NOP14, IDE, N4BP2L1, RN7SL440P, C12orf74, PPARGC1A, TRBV20-1, ENSG00000258072, LOC107985126, MRPL4, NUP210, ARSF, NKX2-1, ENSG00000217041, ENSG00000242017, ENSG00000278200, RNA5SP286, RN7SL49P, METTL18, RNU6-396P, ZDHHC14

Factor: AR (androgen receptor)
